GO term: regulation of gene expression
Species: Candida parapsilosis CDC317
Database: Gene Ontology annotations
Description: Any process that modulates the frequency, rate or extent of gene expression. Gene expression is the process in which a gene's coding sequence is converted into a mature gene product (protein or RNA).
Identifier: GO:0010468
Parent terms: is a regulation of macromolecule biosynthetic process
Regulates: regulates gene expression
Child terms with annotated genes: regulation of DNA-templated transcription (190); post-transcriptional regulation of gene expression (15); positive regulation of gene expression (6); negative regulation of gene expression (39); regulation of heterochromatin formation (3); epigenetic regulation of gene expression (25); regulation of RNA splicing (1); regulation of mRNA catabolic process (6)
Aspect: biological process
Evidence codes: IEA electronic annotation

Genes annotated directly (1):
- CPAR2_500120 (cohesin-loading factor complex subunit): acts upstream of or within, IEA

Further genes annotated to more specific terms (241):
ADAEC, AHR1, ARG81, ARG83, ARO80, ASC1, ASG1, ASH1, ASH2, BRG1, BUR2, CAP1, CAP4, CAT8, CDC39, CDC5, CDC68, CGA1, CKA1, CKB2, CMK2, CPAR2_102000, CPAR2_102190, CPAR2_103760, CPAR2_106110,
CPAR2_106810, CPAR2_107170, CPAR2_107840, CPAR2_108740, CPAR2_108750, CPAR2_108830, CPAR2_109360, CPAR2_109710, CPAR2_201250, CPAR2_201860, CPAR2_202090, CPAR2_206370, CPAR2_207040, CPAR2_207660, CPAR2_210620, CPAR2_212030, CPAR2_301510, CPAR2_302900, CPAR2_303230, CPAR2_400650, CPAR2_400830, CPAR2_401480, CPAR2_401970, CPAR2_402830, CPAR2_403140,
CPAR2_404270, CPAR2_404820, CPAR2_404840, CPAR2_404980, CPAR2_405120, CPAR2_405260, CPAR2_405270, CPAR2_406030, CPAR2_406860, CPAR2_501290, CPAR2_501570, CPAR2_501880, CPAR2_502910, CPAR2_503620, CPAR2_600900, CPAR2_601400, CPAR2_601900, CPAR2_602060, CPAR2_602290, CPAR2_602840, CPAR2_700760, CPAR2_700900, CPAR2_702830, CPAR2_704370, CPAR2_800270,
CPAR2_802190, CPAR2_802540, CPAR2_803900, CPAR2_804580, CPAR2_805580, CPAR2_805700, CPAR2_808780, CPH1, CTA7, CTA8, CTF1, CUP2, CUP9, CWT1, CYR1, DAL81, DCP2, DED1, EAF3, EAF7, ECM22, ELP3, ESA1, ESS1, FCR1,
FCR3, FGR27, FHL1, FKH2, GAL4, GAT1, GCN1, GCN2, GCN4, GCN5, GLC7, GLN3, GPA2, GRF10, GZF3, HAC1, HAL9, HAP2, HAP3, HAP31, HAP41, HAP42, HAP43, HCM1, HDA1,
HHT2, HHT21, HIR1, HOG1, HOS2, HRK1, HSP90, HST2, HST3, IFH1, IRE1, KAR2, LEU3, LYS14, LYS143, LYS144, MAC1, MED10, MED11, MED14, MED15, MED17, MED18, MED19, MED20,
MED22, MED4, MED7, MED8, MED9, MET28, MET4, MRR1, NAM7, NDT80, NGG1, NOT5, NRP1, PAP1, POB3, POL2, POL5, PPR1, PUT3, RAD6, RAT1, RCA1, REP1, RFX1, RFX2,
RGT1, RPD31, RRP6, RTT109, SAS2, SAS3, SEF1, SEF2, SFL1, SFL2, SFU1, SHA3, SIN3, SKN7, SKO1, SNF1, SNF2, SOH1, SPT5, SRB8, SRB9, SSN3, SSN8, SSU72, STB5,
SUC1, SUT1, SWI1, SWI4, TAC1, TAF14, TEA1, TEC1, TFG1, TOR1, TPK2, TRA1, UGA3, UME6, UME7, UPC2, WAR1, WOR2, WOR4, YAF9, YDJ1, YOX1, ZCF10, ZCF11, ZCF13,
ZCF16, ZCF17, ZCF19, ZCF20, ZCF21, ZCF23, ZCF27, ZCF29, ZCF3, ZCF30, ZCF31, ZCF35, ZCF38, ZCF8, ZCF9, ZNC1
